microRNA set: septin ring organization (GO:0031106)
Species: Homo sapiens
Database: miEAA, GO Annotations indirect mature

microRNAs (27):
- hsa-miR-320b
- hsa-miR-4323
- hsa-miR-548s
- hsa-miR-4463
- hsa-miR-4524b-3p
- hsa-miR-497-5p
- hsa-miR-4494
- hsa-miR-2909
- hsa-miR-215-5p
- hsa-miR-7977
- hsa-miR-193b-3p
- hsa-miR-424-5p
- hsa-miR-192-5p
- hsa-miR-3926
- hsa-miR-1321
- hsa-miR-3190-5p
- hsa-miR-629-5p
- hsa-miR-145-5p
- hsa-miR-193a-3p
- hsa-miR-4756-5p
- hsa-miR-1296-5p
- hsa-miR-3162-5p
- hsa-miR-1225-3p
- hsa-miR-503-5p
- hsa-miR-6760-5p
- hsa-miR-4739
- hsa-miR-6799-5p
